GO term: regulation of phosphate transport
Species: Gallus gallus
Database: Gene Ontology annotations
Description: Any process that modulates the frequency, rate or extent of phosphate transport. Phosphate transport is the directed movement of phosphate into, out of or within a cell, or between cells, by means of some agent such as a transporter or pore.
Identifier: GO:0010966
Parent terms: is a regulation of transport
Regulates: regulates phosphate ion transport
Child terms with annotated genes: regulation of sodium-dependent phosphate transport (1)
Aspect: biological process
Evidence codes: IEA electronic annotation

Genes annotated directly (1):
- FGF23 (fibroblast growth factor 23): involved in, IEA

Further genes annotated to more specific terms (1):
- SFRP4 (secreted frizzled related protein 4)
